GO term: iron ion binding
Species: Gallus gallus
Database: Gene Ontology annotations
Description: Binding to an iron (Fe) ion.
Identifier: GO:0005506
Synonyms: iron binding
Parent terms: is a transition metal ion binding
Child terms with annotated genes: ferrous iron binding (16); ferric iron binding (5)
Aspect: molecular function
Evidence codes: IBA biological aspect of ancestor; IDA direct assay; IEA electronic annotation; ISS sequence or structural similarity; NAS non-traceable author statement

Genes annotated directly (8):
- TF (transferrin (ovotransferrin)): enables, IDA PMID:173291; NAS PMID:6895872; IDA PMID:7490743; IEA
- DOHH (deoxyhypusine hydroxylase/monooxygenase): enables, ISS; IEA
- TYW5 (tRNA-yW synthesizing protein 5): enables, IEA; ISS
- SCD (stearoyl-CoA desaturase): enables, IBA; IEA
- ABCE1 (ATP binding cassette subfamily E member 1 (L blood group)): enables, IBA
- SCD5 (stearoyl-CoA desaturase 5): enables, IBA
- RIOX1 (ribosomal oxygenase 1): enables, IEA; ISS
- ISCA2 (iron-sulfur cluster assembly 2): enables, IBA

Genes annotated directly: enables, IEA (112):
- A0A8V1A6M7
- A0A8V1AGA3
- ACKR2 (atypical chemokine receptor 2)
- ADI1 (acireductone dioxygenase 1)
- ADO (2-aminoethanethiol dioxygenase)
- AGMO (alkylglycerol monooxygenase)
- ALKBH1 (alkB homolog 1, histone H2A dioxygenase)
- ALKBH2 (alkB homolog 2, alpha-ketoglutarate dependent dioxygenase)
- ALKBH3 (alkB homolog 3, alpha-ketoglutaratedependent dioxygenase)
- ALKBH8 (alkB homolog 8, tRNA methyltransferase)
- ALOX15B (arachidonate 15-lipoxygenase, type B)
- ALOX5 (arachidonate 5-lipoxygenase)
- AOX1 (aldehyde oxidase 1)
- AOX2 (aldehyde oxidase 2)
- BBOX1 (gamma-butyrobetaine hydroxylase 1)
- CDK5RAP1 (CDK5 regulatory subunit associated protein 1)
- CDKAL1 (CDK5 regulatory subunit associated protein 1 like 1)
- CDO1 (cysteine dioxygenase type 1)
- CH25H (cholesterol 25-hydroxylase)
- CYB561 (cytochrome b561)
- CYB561A3 (cytochrome b561 family member A3)
- CYBRD1 (cytochrome b reductase 1)
- CYGB (cytoglobin)
- CYP11A1 (cytochrome P450 family 11 subfamily A member 1)
- CYP17A1 (cytochrome P450 family 17 subfamily A member 1)
- CYP19A1 (cytochrome P450 family 19 subfamily A member 1)
- CYP1A1 (cytochrome P450, family 1, subfamily A, polypeptide 1)
- CYP1A2 (cytochrome P450, family 1, subfamily A, polypeptide 2)
- CYP1B1 (cytochrome P450 family 1 subfamily B member 1)
- CYP1C1 (cytochrome P450 family 1 subfamily C polypeptide 1)
- CYP20A1 (cytochrome P450 family 20 subfamily A member 1)
- CYP21A1 (cytochrome P450 family 21 subfamily A member 2)
- CYP24A1 (cytochrome P450 family 24 subfamily A member 1)
- CYP26A1 (cytochrome P450 family 26 subfamily A member 1)
- CYP26B1 (cytochrome P450 family 26 subfamily B member 1)
- CYP26C1 (cytochrome P450 family 26 subfamily C member 1)
- CYP27A1 (cytochrome P450 family 27 subfamily A member 1)
- CYP27C1 (cytochrome P450 family 27 subfamily C member 1)
- CYP2AB1 (cytochrome P450, family 2, subfamily AB, polypeptide 1)
- CYP2AB2 (cytochrome P450, family 2, subfamily AB, polypeptide 2)
- CYP2AB3 (cytochrome P450, family 2, subfamily AB, polypeptide 3)
- CYP2AB4 (cytochrome P450, family 2, subfamily AB, polypeptide 4)
- CYP2AB5 (cytochrome P450, family 2, subfamily AB, polypeptide 5)
- CYP2AC1 (cytochrome P450, family 2, subfamily AC, polypeptide 1)
- CYP2AC2 (cytochrome P450, family 2, subfamily AC, polypeptide 2)
- CYP2AC7 (cytochrome P450, family 2, subfamily AC, polypeptide 7)
- CYP2C18 (cytochrome P450 family 2 subfamily C member 18)
- CYP2C18L (cytochrome P450 2C18 like)
- CYP2C23a (cytochrome P450, family 2, subfamily C, polypeptide 23a)
- CYP2C23b (cytochrome P450 family 2 subfamily C member 23b)
- CYP2D6 (cytochrome P450 family 2 subfamily D member 6)
- CYP2J19 (cytochrome P450, family 2, subfamily J, polypeptide 19)
- CYP2J23 (cytochrome P450, family 2, subfamily J, polypeptide 23)
- CYP2R1 (cytochrome P450 family 2 subfamily R member 1)
- CYP2U1 (cytochrome P450 family 2 subfamily U member 1)
- CYP2W1 (cytochrome P450 family 2 subfamily W member 1)
- CYP2W2 (cytochrome P450, family 2, subfamily W, polypeptide 2)
- CYP39A1 (cytochrome P450 family 39 subfamily A member 1)
- CYP3A4 (cytochrome P450 family 3 subfamily A member 4)
- CYP3A5 (cytochrome P450 family 3 subfamily A member 5)
- CYP46A1 (cytochrome P450 family 46 subfamily A member 1)
- CYP4A22 (cytochrome P450 family 4 subfamily A member 22)
- CYP4F11 (cytochrome P450 family 4 subfamily F member 11)
- CYP4V2 (cytochrome P450 family 4 subfamily V member 2)
- CYP51A1 (cytochrome P450 family 51 subfamily A member 1)
- CYP7A1 (cytochrome P450 family 7 subfamily A member 1)
- CYP7B1 (cytochrome P450 family 7 subfamily B member 1)
- EGLN1 (egl-9 family hypoxia inducible factor 1)
- EGLN3 (egl-9 family hypoxia inducible factor 3)
- FAXDC2 (fatty acid hydroxylase domain containing 2)
- FBXL5 (F-box and leucine rich repeat protein 5)
- GBE (globin E)
- HAAO (3-hydroxyanthranilate 3,4-dioxygenase)
- HBA1 (hemoglobin subunit alpha 1)
- HBAD (hemoglobin alpha, subunit D)
- HBZ (hemoglobin subunit zeta)
- ISCU (iron-sulfur cluster assembly enzyme)
- JMJD6 (arginine demethylase and lysine hydroxylase)
- KDM3A (lysine demethylase 3A)
- KDM7A (lysine demethylase 7A)
- LOC121106452 (cytochrome P450 2J2-like)
- MELTF (melanotransferrin)
- MINA (MYC induced nuclear antigen)
- MIOX (myo-inositol oxygenase)
- MSMO1 (methylsterol monooxygenase 1)
- NFU1 (NFU1 iron-sulfur cluster scaffold)
- OGFOD1 (2-oxoglutarate and iron dependent oxygenase domain containing 1)
- OGFOD2 (2-oxoglutarate and iron dependent oxygenase domain containing 2)
- P3H1 (prolyl 3-hydroxylase 1)
- P3H2 (prolyl 3-hydroxylase 2)
- P3H3 (prolyl 3-hydroxylase 3)
- P4HA1 (prolyl 4-hydroxylase subunit alpha 1)
- P4HA2 (prolyl 4-hydroxylase subunit alpha 2)
- P4HA3 (prolyl 4-hydroxylase subunit alpha 3)
- P4HTM (prolyl 4-hydroxylase, transmembrane)
- PAH (phenylalanine hydroxylase)
- PHF2 (PHD finger protein 2)
- PLOD1 (procollagen-lysine, 2-oxoglutarate 5-dioxygenase 1)
- PLOD2 (procollagen-lysine,2-oxoglutarate 5-dioxygenase 2)
- PPEF1 (protein phosphatase with EF-hand domain 1)
- PPEF2 (protein phosphatase with EF-hand domain 2)
- PPP1CA (protein phosphatase 1 catalytic subunit alpha)
- PRCP (prolylcarboxypeptidase)
- SC5D (sterol-C5-desaturase)
- TBXAS1 (thromboxane A synthase 1)
- TET1 (tet methylcytosine dioxygenase 1)
- TH (tyrosine hydroxylase)
- THL (tyrosine hydroxylase)
- TMLHE (trimethyllysine hydroxylase, epsilon)
- TPH1 (tryptophan hydroxylase 1)
- TPH2 (tryptophan hydroxylase 2)
- XDH (xanthine dehydrogenase)

Further genes annotated to more specific terms (9):
HIF1AN, TET2, PHYH, RRM2, DNAJC24, FTL, A0A8V0YWF9, FTO, FTH1
